Organism: Homo sapiens
Source: Harmonizome dataset Pathway Commons Protein-Protein Interactions
Set type: interacting protein
Association: protein-protein associations from low-throughput or high-throughput protein-protein interaction data
Measurement: association by data aggregation

Genes (142):
ACTA2, ACTG2, ADRA1B, AGA, AHSG, ALB, AMPD3, AP1M1, AP4E1, APOA1, APOA2, APOA4, APOC1, APOC2, APOC3, APOE, ATM, CABLES1, CACNA1H, CACNA1I, CAMTA1, CAV1, CAV2, CAV3, CDC45,
CDCP1, CEP44, CFB, CFD, CFH, CHKB, CLCA2, CNOT1, CRB1, CROT, CST3, DCD, DDB1, DERL1, DGKG, DICER1, DMD, EED, EXOC6, F2, F7, FGA, FN1, GABBR1, GARIN5B,
GCN1, GFAP, GGT1, GJC2, GRAP2, GSN, HMOX2, HP, HPX, IGDCC4, IGHG1, IGHG2, IGKC, ITGA2, ITGB5, ITIH1, JARID2, KCNMB1, KCNMB2, KIAA0232, KLK3, KRT1, KRT10, KRT13, KRT14,
KRT16, KRT5, KRT6A, KRT6B, KRT9, LAT, LDB3, LRRC26, MAP1A, MIA2, MYL4, MYLK3, NCOA3, NLRC4, NPHS1, OBSL1, OR2T6, OR3A2, OR8D2, PALB2, PCDH1, PCED1B, PDE4B, PDZRN4, PEG3,
PF4V1, PHC3, PLA2G4F, PLAG1, PPBP, PRKCA, PRKG1, PRKG2, PRSS3, PTK2, QTRT2, RANBP2, RANBP3, RESF1, RLF, RYR2, SACS, SCAF1, SCN5A, SERPING1, SETX, SGO2, SH3BP5, SLA2, SLC1A5,
SLC25A13, SLC9A8, SORBS3, SPAST, SPATA31A7, ST13, TBXA2R, THRAP3, TIAM1, TLN2, TRAPPC11, TSC22D1, TTN, TTPAL, TTR, ZNF232, ZNF292

Gene set: KCNMA1
potassium channel, calcium activated large conductance subfamily M alpha, member 1. MaxiK channels are large conductance, voltage and calcium-sensitive potassium channels which are fundamental to the control of smooth muscle tone and neuronal excitability. MaxiK channels can be formed by 2 subunits: the pore-forming alpha subunit, which is the product of this gene, and the modulatory beta subunit. Intracellular calcium regulates the physical association between the alpha and beta subunits. Alternatively spliced transcript variants encoding different isoforms have been identified. [provided by RefSeq, Jul 2008] (NCBI Entrez Gene Database, 3778)
Link: http://www.ncbi.nlm.nih.gov/gene/3778
